glutamine family amino acid biosynthetic process (GO:0009084)
Danio rerio, FishEnrichr library GO Biological Process 2018

Set type: genes annotated to a Gene Ontology biological process

Genes (10):
ass1, cad, cps1, gls2a, glsa, glsb, glsl, lgsn, nags, si:dkey-102c8
